Cell type: T cells, Ovary
Species: Homo sapiens
Database: singleCellBase
Subtypes: T lymphocytes and nk cells
Papers: Single-cell reconstruction of follicular remodeling in the Human adult ovary | A single-cell landscape of high-grade serous ovarian cancer
Tissue: Ovary

Markers, PMID 31320652 (4):
CCL5, IL7R, LTB, NKG7

Markers, PMID 32572264 (4):
- CD2 (CD2 molecule)
- CD3D (CD3 delta subunit of T-cell receptor complex)
- CD3E (CD3 epsilon subunit of T-cell receptor complex)
- CD3G (CD3 gamma subunit of T-cell receptor complex)
